chordoid glioma
Xenopus tropicalis, Alliance of Genome Resources disease annotations

A high grade glioma that is characterized by the presence of epithelioid cells which express GFAP, and mucinous stroma which contains lymphoplasmacytic infiltrates.

Identifier: DOID:3774
Synonyms: chordoid glioma of 3rd ventricle; chordoid glioma of third ventricle; third ventricle chordoid glioma
Parent terms: is a brain glioma; is a cerebral ventricle cancer
Evidence codes: IEA electronic annotation

Associated genes (1):
- prkca (protein kinase C, alpha): implicated via orthology, IEA based on PRKCA (Hsa)
